# GM1 gangliosidosis type 1

Organism: Homo sapiens
Source: Orphanet rare diseases and associated genes

GM1 gangliosidosis type 1 is the severe infantile form of GM1 gangliosidosis with variable neurological and systemic manifestations.

Associated genes (1):
- GLB1 (galactosidase beta 1): disease-causing germline mutation(s), PMID:24156116

Identifier: ORPHA:79255
Parent terms: is a GM1 gangliosidosis; is a Rare genetic brainstem or cerebellar disorder with ophthalmic involvement as a major feature; is a Rare disorder with progressive generalized retinal disorder as a major feature; is a Rare brainstem or cerebellar disorder with ophthalmic involvement as a major feature
